Organism: Rattus norvegicus
Source: Rat Genome Database disease ontology annotations
Evidence codes: ISO sequence orthology; ISS sequence or structural similarity

Genes annotated directly (88):
- Abca1 (ATP binding cassette subfamily A member 1): ISO from ClinVar PMID:28492532
- Abcc8 (ATP binding cassette subfamily C member 8): ISO from ClinVar PMID:10194514; ISO from ClinVar PMID:10202168; ISO from ClinVar PMID:10204114; 6 more
- Acads (acyl-CoA dehydrogenase short chain): ISO from ClinVar PMID:18523805
- Agrn (agrin): ISO from ClinVar PMID:28492532
- Ahi1 (Abelson helper integration site 1): ISO from ClinVar PMID:28492532
- Akt2 (AKT serine/threonine kinase 2): ISO from ClinVar PMID:25741868
- Alms1 (ALMS1, centrosome and basal body associated protein): ISO from ClinVar PMID:22876109
- Apc (APC regulator of WNT signaling pathway): ISO from ClinVar PMID:1316610
- Apoa1 (apolipoprotein A1): ISO from ClinVar PMID:25741868
- Apob (apolipoprotein B): ISO from ClinVar PMID:26467025
- Atm (ATM serine/threonine kinase): ISO from ClinVar PMID:17344846
- Bbs1 (Bardet-Biedl syndrome 1): ISO from ClinVar PMID:25741868
- Brca2 (BRCA2, DNA repair associated): ISO from ClinVar PMID:25741868
- Btd (biotinidase): ISO from ClinVar PMID:10206677
- Ccdc78 (coiled-coil domain containing 78): ISO from ClinVar PMID:25741868
- Cd36 (CD36 molecule): ISO from ClinVar PMID:16911630
- Cel (carboxyl ester lipase): ISO from ClinVar PMID:25741868
- Cep290 (centrosomal protein 290): ISO from ClinVar PMID:25741868
- Chek2 (checkpoint kinase 2): ISO from ClinVar PMID:10617473
- Clcn1 (chloride voltage-gated channel 1): ISO from ClinVar PMID:10737121
- Col11a1 (collagen type XI alpha 1 chain): ISO from ClinVar PMID:28492532
- Col5a1 (collagen type V alpha 1 chain): ISO from ClinVar PMID:25741868
- Ctnna1 (catenin alpha 1): ISO from ClinVar PMID:28492532
- Dkc1 (dyskerin pseudouridine synthase 1): ISO from ClinVar PMID:25741868
- Dsp (desmoplakin): ISO from ClinVar PMID:25741868
- Enpp1 (ectonucleotide pyrophosphatase/phosphodiesterase 1): ISO from ClinVar PMID:10480624
- Ext2 (exostosin glycosyltransferase 2): ISO from ClinVar PMID:25741868
- Fancg (FA complementation group G): ISO from ClinVar PMID:25741868
- Fkrp (fukutin related protein): ISO from ClinVar PMID:28492532
- Gck (glucokinase): ISO from ClinVar PMID:10426385
- Gjb2 (gap junction protein, beta 2): ISO from ClinVar PMID:10376574
- Glis3 (GLIS family zinc finger 3): ISO from ClinVar PMID:28492532
- Glp1r (glucagon-like peptide 1 receptor): ISO from ClinVar PMID:25741868
- Gnas (GNAS complex locus): ISO from ClinVar PMID:11784876
- Gpd2 (glycerol-3-phosphate dehydrogenase 2): ISO from ClinVar PMID:25741868
- Gpihbp1 (glycosylphosphatidylinositol anchored high density lipoprotein binding protein 1): ISO from ClinVar PMID:21816778
- H1f4 (H1.4 linker histone, cluster member): ISO from ClinVar PMID:23945933
- Hnf1a (HNF1 homeobox A): ISO from ClinVar PMID:10027594
- Hnf1b (HNF1 homeobox B): ISO from ClinVar PMID:10672455
- Hnf4a (hepatocyte nuclear factor 4, alpha): ISO from OMIM; ISO from ClinVar PMID:10051618; ISO from ClinVar PMID:10227563; 2 more
- Ift172 (intraflagellar transport 172): ISO from ClinVar PMID:25741868
- Ift57 (intraflagellar transport 57): ISO from ClinVar PMID:25741868
- Ift74 (intraflagellar transport 74): ISO from ClinVar PMID:25741868
- Ins2 (insulin 2): ISO from ClinVar PMID:25741868
- Irs1 (insulin receptor substrate 1): ISO from ClinVar; ISO from ClinVar PMID:12679424
- Irs2 (insulin receptor substrate 2): ISO from ClinVar PMID:25741868
- Kcnj11 (potassium inwardly-rectifying channel, subfamily J, member 11): ISO from ClinVar PMID:10559219; ISO from ClinVar PMID:11318841
- Kif11 (kinesin family member 11): ISO from ClinVar PMID:25741868
- Klf11 (KLF transcription factor 11): ISO from ClinVar PMID:15774581
- Ksr2 (kinase suppressor of ras 2): ISO from ClinVar PMID:24209692
- Lipc (lipase C, hepatic type): ISO from ClinVar PMID:12777476
- Lmf1 (lipase maturation factor 1): ISO from ClinVar PMID:25741868
- Lonp1 (lon peptidase 1, mitochondrial): ISO from ClinVar PMID:28492532
- Lrsam1 (leucine rich repeat and sterile alpha motif containing 1): ISO from ClinVar PMID:25741868
- Man2b1 (mannosidase, alpha, class 2B, member 1): ISO from ClinVar PMID:28492532
- Mefv (MEFV innate immunity regulator, pyrin): ISO from ClinVar PMID:10090880
- Men1 (menin 1): ISO from ClinVar PMID:24915123
- Mks1 (MKS transition zone complex subunit 1): ISO from ClinVar PMID:24608809
- Mpo (myeloperoxidase): ISO from ClinVar PMID:15108282
- mt-Co1 (cytochrome c oxidase I, mitochondrial): ISO from ClinVar PMID:15647368
- Neurod1 (neuronal differentiation 1): ISO from ClinVar PMID:25741868
- Nf1 (neurofibromin 1): ISO from ClinVar PMID:10678181
- Nlrp3 (NLR family, pyrin domain containing 3): ISO from ClinVar PMID:11687797
- Nod2 (nucleotide-binding oligomerization domain containing 2): ISO from ClinVar PMID:11385576
- Pax4 (paired box 4): ISO from ClinVar PMID:17426099
- Pcsk9 (proprotein convertase subtilisin/kexin type 9): ISO from ClinVar PMID:17316651
- Pdx1 (pancreatic and duodenal homeobox 1): ISO from ClinVar PMID:10545530
- Plcg2 (phospholipase C, gamma 2): ISO from ClinVar PMID:25741868
- Pms2 (PMS1 homolog 2, mismatch repair system component): ISO from ClinVar PMID:28492532
- Pomc (proopiomelanocortin): ISO from ClinVar PMID:25741868
- Pparg (peroxisome proliferator-activated receptor gamma): ISO from ClinVar PMID:10622252
- Ppp1r3a (protein phosphatase 1, regulatory subunit 3A): ISO from ClinVar PMID:25741868
- Psmg2 (proteasome assembly chaperone 2): ISO from ClinVar PMID:28492532
- Rbpj (recombination signal binding protein for immunoglobulin kappa J region): ISO from ClinVar PMID:25741868; ISO from ClinVar PMID:29924900
- Rbpjl (recombination signal binding protein for immunoglobulin kappa J region-like): ISO from ClinVar; ISO from ClinVar PMID:25741868
- Ryr1 (ryanodine receptor 1): ISO from ClinVar PMID:11873057
- Scn4a (sodium voltage-gated channel alpha subunit 4): ISO from ClinVar PMID:1310898
- Sdccag8 (SHH signaling and ciliogenesis regulator SDCCAG8): ISO from ClinVar PMID:25741868
- Slc2a2 (solute carrier family 2 member 2): ISO from ClinVar PMID:11810292; ISO from ClinVar PMID:17636114
- Slc30a8 (solute carrier family 30 member 8): ISO from ClinVar PMID:25741868
- Slc5a2 (solute carrier family 5 member 2): ISO from ClinVar PMID:14569097
- Stk11 (serine/threonine kinase 11): ISO from ClinVar PMID:25741868
- Tcf7l2 (transcription factor 7 like 2): ISO from ClinVar PMID:25741868
- Tgfbr2 (transforming growth factor, beta receptor 2): ISO from ClinVar PMID:21270064
- Tnfrsf13b (TNF receptor superfamily member 13B): ISO from ClinVar PMID:16007086
- Ung (uracil-DNA glycosylase): ISO from ClinVar PMID:17029639
- Vps13b (vacuolar protein sorting 13 homolog B): ISO from ClinVar PMID:25741868
- Wfs1 (wolframin ER transmembrane glycoprotein): ISO from ClinVar PMID:10521293

Genes annotated directly: ISO from ClinVar (17):
- Insr (insulin receptor)
- Cav1 (caveolin 1)
- Rfx6 (regulatory factor X, 6)
- Prmt7 (protein arginine methyltransferase 7)
- Mapk8ip1 (mitogen-activated protein kinase 8 interacting protein 1)
- Lpl (lipoprotein lipase)
- Scaf1 (SR-related CTD-associated factor 1)
- Cul4b (cullin 4B)
- Col4a1 (collagen type IV alpha 1 chain)
- Abcg8 (ATP binding cassette subfamily G member 8)
- Sim1 (SIM bHLH transcription factor 1)
- Cubn (cubilin)
- Apoe (apolipoprotein E)
- Mc4r (melanocortin 4 receptor)
- Ash1l (ASH1 like histone lysine methyltransferase)
- Chmp2b (charged multivesicular body protein 2B)
- Ptf1a (pancreas associated transcription factor 1a)

Disease: maturity-onset diabetes of the young type 1
A maturity-onset diabetes of the young that has material basis in mutation in the HNF4A gene on chromosome 20.
Identifier: DOID:0111099
Synonyms: Diabetes Mellitus Type 2; Mild Juvenile Diabetes Mellitus; MODY1; MODY, Type 1
Parent terms: is a maturity-onset diabetes of the young
